Organism: Mus musculus
Source: Alliance of Genome Resources disease annotations
Evidence codes: IEA electronic annotation

Associated genes (1):
- Cldn9 (claudin 9): implicated via orthology, IEA based on CLDN9 (Hsa)

Disease: autosomal recessive nonsyndromic deafness 116
An autosomal recessive nonsyndromic deafness that has material basis in homozygous or compound heterozygous mutation in the CLDN9 gene on chromosome 16p13.3.
Identifier: DOID:0112162
Synonyms: autosomal recessive deafness 116; CLDN9-RELATED CONDITION; DFNB116; HEARING LOSS, AUTOSOMAL RECESSIVE 116
Parent terms: is a autosomal recessive nonsyndromic deafness
